GO0004869 cysteine type endopeptidase inhibitor activity
Mus musculus, miEAA, miRWalk GO mature

microRNAs (1):
- mmu-miR-466h-5p
